# dystonia 28, childhood-onset

Organism: Danio rerio
Source: Alliance of Genome Resources disease annotations
Evidence codes: IEA electronic annotation

A dystonia characterized by onset of progressive dystonia in the first decade of life resulting in gait upper limbs, neck, and orofacial region difficulties, elongated face with bulbous nose, some have abnormal eye movements and potential delayed motor and/or cognitive development with mild intellectual disability that has material basis in heterozygous mutation in the KMT2B gene on chromosome 19p13.

Associated genes (2):
- kmt2ba (lysine methyltransferase 2Ba): implicated via orthology, IEA based on KMT2B (Hsa)
- kmt2bb (lysine methyltransferase 2Bb): implicated via orthology, IEA based on KMT2B (Hsa)

Identifier: DOID:0060936
Synonyms: DYT28
Parent terms: is a autosomal dominant disease; is a dystonia
